transmembrane protein transporter activity
Homo sapiens, Gene Ontology annotations

Enables the transfer of a protein from one side of a membrane to the other.

Identifier: GO:0008320
Synonyms: protein transmembrane transporter activity
Parent terms: is a macromolecule transmembrane transporter activity; is a protein transporter activity
Aspect: molecular function
Evidence codes: IBA biological aspect of ancestor; IDA direct assay; IEA electronic annotation; IMP mutant phenotype; ISS sequence or structural similarity; NAS non-traceable author statement; TAS traceable author statement

Genes annotated directly (26):
- ABCA1 (ATP binding cassette subfamily A member 1): enables, IEA; ISS (occurs in macrophage; part of interleukin-1 beta production; has input IL1B) PMID:29937375
- AP4M1 (adaptor related protein complex 4 subunit mu 1): enables, TAS
- AZGP1 (alpha-2-glycoprotein 1, zinc-binding): enables, NAS PMID:6896906
- BLOC1S3 (biogenesis of lysosomal organelles complex 1 subunit 3): enables, IEA
- MCL1 (MCL1 apoptosis regulator, BCL2 family member): enables, TAS PMID:10837489
- PEX10 (peroxisomal biogenesis factor 10): enables, ISS (part of protein import into peroxisome matrix, substrate release; has input PEX5; directly positively regulates ubiquitin protein ligase activity) PMID:35768507; ISS (part of protein import into peroxisome matrix, substrate release; has input PEX5; directly positively regulates protein carrier activity) PMID:35768507
- PEX12 (peroxisomal biogenesis factor 12): enables, ISS (part of protein import into peroxisome matrix, substrate release; has input PEX5; directly positively regulates ubiquitin protein ligase activity) PMID:35768507; ISS (part of protein import into peroxisome matrix, substrate release; has input PEX5; directly positively regulates protein carrier activity) PMID:35768507
- PEX13 (peroxisomal biogenesis factor 13): enables, IDA (has input PEX5) PMID:28765278
- PEX14 (peroxisomal biogenesis factor 14): enables, IDA (has input PEX5) PMID:28765278
- PEX2 (peroxisomal biogenesis factor 2): enables, ISS (part of protein import into peroxisome matrix, substrate release; has input PEX5; directly positively regulates ubiquitin protein ligase activity) PMID:35768507; ISS (part of protein import into peroxisome matrix, substrate release; has input PEX5; directly positively regulates protein carrier activity) PMID:35768507
- SEC61A1 (SEC61 translocon subunit alpha 1): enables, IBA
- SEC61A2 (SEC61 translocon subunit alpha 2): enables, IBA
- SEC61G (SEC61 translocon subunit gamma): enables, IEA; ISS; IBA
- SEC62 (SEC62 preprotein translocation factor): enables, IBA
- TIMM17A (translocase of inner mitochondrial membrane 17A): contributes to, IBA | enables, IEA
- TIMM17B (translocase of inner mitochondrial membrane 17B): contributes to, IBA | enables, IEA
- TIMM22 (translocase of inner mitochondrial membrane 22): enables, TAS PMID:14726512; IBA
- TIMM23 (translocase of inner mitochondrial membrane 23): enables, IDA (part of protein import into mitochondrial intermembrane space; has input STARD7; directly positively regulates serine-type endopeptidase activity) PMID:29301859; IEA; ISS (directly positively regulates protein folding chaperone); IBA
- TIMM23B (translocase of inner mitochondrial membrane 23 homolog B): enables, IEA; IBA
- TMED10 (transmembrane p24 trafficking protein 10): enables, IMP PMID:32272059
- TOMM20 (translocase of outer mitochondrial membrane 20): enables, IDA (part of protein localization to mitochondrion) PMID:14557246; IEA
- TOMM22 (translocase of outer mitochondrial membrane 22): contributes to, IBA | enables, TAS PMID:15644312; ISS
- TOMM40 (translocase of outer mitochondrial membrane 40): enables, TAS PMID:15644312; IEA; ISS; IBA
- TOMM40L (translocase of outer mitochondrial membrane 40 like): enables, IEA; IBA
- TOMM7 (translocase of outer mitochondrial membrane 7): enables, TAS PMID:15644312
- TOMM70 (translocase of outer mitochondrial membrane 70): contributes to, ISS; IBA | enables, TAS PMID:15644312

Complexes and other annotated entities (2):
- TIM23 mitochondrial inner membrane pre-sequence translocase complex, TIM17A variant: enables, NAS PMID:10339406
- TIM23 mitochondrial inner membrane pre-sequence translocase complex, TIM17B variant: enables, NAS PMID:10339406
